Organism: Drosophila melanogaster
Source: Gene Ontology annotations
Aspect: biological process
Evidence codes: IBA biological aspect of ancestor; IEA electronic annotation; IMP mutant phenotype

Genes annotated directly (4):
- Mcm6 (Minichromosome maintenance 6): involved in, IBA
- PolD2 (DNA polymerase delta subunit 2): involved in, IEA
- PolD3 (DNA polymerase delta subunit 3): involved in, IMP PMID:25826374
- PolE2 (DNA polymerase epsilon subunit 2): involved in, IMP PMID:24224125

Further genes annotated to more specific terms (9):
- Cdc45 (Cell division cycle 45)
- DNAlig1 (DNA ligase 1)
- dpa (disc proliferation abnormal)
- Mcm2 (Minichromosome maintenance 2)
- Mcm3 (Minichromosome maintenance 3)
- mei-218 (meiotic 218)
- PolA1 (DNA polymerase alpha subunit 1)
- Psf1 (Partner of Sld Five 1)
- spn-A (spindle A)

GO term: mitotic DNA replication
Any nuclear DNA replication that is involved in a mitotic cell cycle.
Identifier: GO:1902969
Synonyms: DNA replication involved in S phase involved in mitotic cell cycle; DNA replication involved in S-phase involved in mitotic cell cycle; mitotic cell cycle DNA replication; mitotic nuclear cell cycle DNA replication
Parent terms: is a nuclear DNA replication; is a mitotic cell cycle process
Child terms with annotated genes: mitotic DNA replication initiation (5); mitotic DNA replication preinitiation complex assembly (1); DNA strand elongation involved in mitotic DNA replication (1); Okazaki fragment processing involved in mitotic DNA replication (1); mitotic DNA replication maintenance of fidelity (1); mitotic DNA-templated DNA replication (1)
